Organism: Homo sapiens
Source: Harmonizome dataset GO Biological Process Annotations 2015
Set type: biological process

Genes (17):
ADA, ALDH1A2, CXCL8, FGF9, FOXF2, GLI2, GLI3, MYB, PCSK5, PKDCC, RARB, RARRES2, SALL1, STRA6, TGFB2, TNF, VPS52

Gene list: embryonic digestive tract development
The process whose specific outcome is the progression of the gut over time, from its formation to the mature structure during embryonic development. The gut is the region of the digestive tract extending from the beginning of the intestines to the anus. (Gene Ontology, GO_0048566)
Link: http://amigo.geneontology.org/amigo/term/GO:0048566
